CTAG2 (Homo sapiens): relations recorded in curated interaction databases

CTAG2 interacts with ADD2 (BioGRID) [PMID 33961781]; ASMTL (BioGRID) [PMID 33961781]; AXIN2 (IntAct/BioGRID) [PMID 32296183]; C5orf22 (BioGRID) [PMID 33961781]; CDK5RAP2 (BioGRID) [PMID 33961781]; DDX19B (BioGRID) [PMID 33961781]; DESI1 (IntAct/BioGRID) [PMID 32296183]; FAAP100 (BioGRID) [PMID 33961781]; FBXO30 (BioGRID) [PMID 33961781]; FLCN (BioGRID) [PMID 33961781]; GTF2H2 (BioGRID) [PMID 33961781]; H4C1 (BIND) [PMID 15765097]; H4C11 (BIND) [PMID 15765097]; H4C12 (BIND) [PMID 15765097]; H4C13 (BIND) [PMID 15765097]; H4C14 (BIND) [PMID 15765097]; H4C15 (BIND) [PMID 15765097]; H4C16 (BIND) [PMID 15765097]; H4C2 (BIND) [PMID 15765097]; H4C3 (BIND) [PMID 15765097]; H4C4 (BIND) [PMID 15765097]; H4C5 (BIND) [PMID 15765097]; H4C6 (BIND) [PMID 15765097]; H4C8 (BIND) [PMID 15765097]; H4C9 (BIND) [PMID 15765097].
CTAG2 interacts with INTS1 (BioGRID) [PMID 33961781]; INTS12 (BioGRID) [PMID 33961781]; KIF14 (BioGRID) [PMID 31586073]; MALT1 (BioGRID) [PMID 33961781]; MELK (BioGRID) [PMID 33961781]; NSMCE4A (BioGRID) [PMID 33961781]; OTX1 (IntAct/BioGRID) [PMID 32296183]; PCNT (BioGRID) [PMID 33961781]; PJA1 (BioGRID) [PMID 33961781]; PRKAA2 (IntAct/BioGRID) [PMID 32296183]; RNF31 (BioGRID) [PMID 27545878, 33961781]; SASS6 (BioGRID) [PMID 33961781]; SEC23IP (BioGRID) [PMID 33961781]; SELENOO (BioGRID) [PMID 33961781]; SMCP (IntAct/BioGRID) [PMID 32296183]; TBC1D9 (BioGRID) [PMID 33961781]; TBC1D9B (BioGRID) [PMID 33961781]; TCAF1 (BioGRID) [PMID 33961781]; TRIP6 (IntAct/BioGRID) [PMID 25416956, 31515488]; TSEN2 (IntAct/BioGRID) [PMID 32296183]; UBQLN1 (IntAct/BioGRID) [PMID 25416956, 31515488, 32296183]; USP33 (BioGRID) [PMID 33961781].